Organism: Bos taurus
Source: Gene Ontology annotations
Aspect: molecular function
Evidence codes: IBA biological aspect of ancestor; IEA electronic annotation; ISS sequence or structural similarity

Genes annotated directly (1):
- UGP2 (UDP-glucose pyrophosphorylase 2): enables, IEA; ISS; IBA

GO term: UTP:glucose-1-phosphate uridylyltransferase activity
Catalysis of the reaction: alpha-D-glucose 1-phosphate + UTP = diphosphate + UDP-D-glucose.
Identifier: GO:0003983
Parent terms: is a UTP-monosaccharide-1-phosphate uridylyltransferase activity
